Organism: Drosophila melanogaster
Source: Gene Ontology annotations
Aspect: molecular function
Evidence codes: IBA biological aspect of ancestor

Genes annotated directly (1):
- Pvf1 (PDGF- and VEGF-related factor 1): enables, IBA

Further genes annotated to more specific terms (25):
aos, bnl, CG13398, drk, ed, grk, Idgf1, Idgf2, Idgf3, Idgf4, Idgf5, Idgf6, kek1, kek4, Krn, Pvf2, Pvf3, PVRAP, pyr, Shc, spi, stumps, ths, vap, vn

GO term: growth factor receptor binding
Binding to a growth factor receptor.
Identifier: GO:0070851
Parent terms: is a signaling receptor binding
Child terms with annotated genes: fibroblast growth factor receptor binding (6); epidermal growth factor receptor binding (10); vascular endothelial growth factor receptor binding (4); imaginal disc growth factor receptor binding (6)
